protein depalmitoleylation
Drosophila melanogaster, Gene Ontology annotations

The removal of palmitoleyl group, a 16-carbon monounsaturated fatty acid (C16:1), from a lipoprotein.

Identifier: GO:1990697
Parent terms: is a protein deacylation; is a lipoprotein catabolic process
Aspect: biological process
Evidence codes: ISS sequence or structural similarity

Genes annotated directly (1):
- Notum (notum): involved in, ISS
